Organism: Candida dubliniensis CD36
Source: Gene Ontology annotations
Aspect: molecular function
Evidence codes: IEA electronic annotation

Genes annotated directly: enables, IEA (10):
CD36_10080, CD36_12320, CUP5, STV1, VMA10, VMA11, VMA13, VMA4, VMA5, VMA7

GO term: proton-transporting ATPase activity, rotational mechanism
Enables the transfer of protons from one side of a membrane to the other by a rotational mechanism according to the reaction: ATP + H2O + 4 H+(in) => ADP + phosphate + 5 H+(out).
Identifier: GO:0046961
Synonyms: hydrogen ion transporting ATPase activity, rotational mechanism
Parent terms: is a proton transmembrane transporter activity; is a ATPase-coupled monoatomic cation transmembrane transporter activity; is a ATPase activity, coupled to transmembrane movement of ions, rotational mechanism
